Organism: Homo sapiens
Source: Harmonizome dataset HMDB Metabolites of Enzymes
Set type: metabolite
Association: protein-metabolite associations by manual literature curation
Measurement: association by literature curation

Genes (34):
- DGAT1 (diacylglycerol O-acyltransferase 1)
- MTTP (microsomal triglyceride transfer protein)
- DGAT2 (diacylglycerol O-acyltransferase 2)
- LIPC (lipase C, hepatic type)
- APOB (apolipoprotein B)
- PNLIP (pancreatic lipase)
- MOGAT3 (monoacylglycerol O-acyltransferase 3)
- SLC27A1 (solute carrier family 27 member 1)
- APOA1 (apolipoprotein A1)
- MGLL (monoglyceride lipase)
- CPT1A (carnitine palmitoyltransferase 1A)
- CEL (carboxyl ester lipase)
- MOGAT1 (monoacylglycerol O-acyltransferase 1)
- LIPE (lipase E, hormone sensitive type)
- PNLIPRP1 (pancreatic lipase related protein 1)
- APOC3 (apolipoprotein C3)
- LIPG (lipase G, endothelial type)
- CPT1B (carnitine palmitoyltransferase 1B)
- CES1 (carboxylesterase 1)
- LPL (lipoprotein lipase)
- LIPA (lipase A, lysosomal acid type)
- LIPF (lipase F, gastric type)
- PNLIPRP2 (pancreatic lipase related protein 2 (gene/pseudogene))
- PNPLA4 (patatin like domain 4, phospholipase and triacylglycerol lipase)
- MOGAT2 (monoacylglycerol O-acyltransferase 2)
- CETP (cholesteryl ester transfer protein)
- APOE (apolipoprotein E)
- P4HB (prolyl 4-hydroxylase subunit beta)
- CD36 (CD36 molecule (CD36 blood group))
- CPT2 (carnitine palmitoyltransferase 2)
- PNPLA3 (patatin like domain 3, 1-acylglycerol-3-phosphate O-acyltransferase)
- PLB1 (phospholipase B1)
- APOA5 (apolipoprotein A5)
- APOA4 (apolipoprotein A4)

Gene list: TG(18:4(6Z,9Z,12Z,15Z)/22:1(13Z)/20:4(8Z,11Z,14Z,17Z))
Link: http://www.hmdb.ca/metabolites/HMDB55436
